Organism: Mus musculus
Source: Mouse Genome Informatics, Mammalian Phenotype annotations of single-gene genotypes

Genes whose perturbation gives this phenotype (9):
- Fgfr2 (fibroblast growth factor receptor 2): Fgfr2<tm3Dsn>/Fgfr2<tm3Dsn> PMID:15843416; Fgfr2<tm3Lni>/Fgfr2<tm3Lni> PMID:15340846
- Fgf10 (fibroblast growth factor 10): Fgf10<tm1Ska>/Fgf10<tm1Ska> PMID:15340846
- Nmnat2 (nicotinamide nucleotide adenylyltransferase 2): Nmnat2<Tn(sb-Tyr)2172.P9KK4BOve>/Nmnat2<Tn(sb-Tyr)2172.P9KK4BOve> PMID:23082226
- Trappc9 (trafficking protein particle complex 9): Trappc9<tm1a(EUCOMM)Wtsi>/Trappc9<tm1a(EUCOMM)Wtsi>
- Olah (oleoyl-ACP hydrolase): Olah<em1Kedk>/Olah<em1Kedk> PMID:39137778
- Nog (noggin): Nog<tm1Amc>/Nog<tm1Amc> PMID:18028901
- Pou2af2 (POU domain, class 2, associating factor 2): Pou2af2<em1Crva>/Pou2af2<em1Crva> PMID:35576971
- Efnb2 (ephrin B2): Efnb2<tm1Henk>/Efnb2<tm1Henk> PMID:15223334
- Trp53bp2 (transformation related protein 53 binding protein 2): Trp53bp2<tm1Xlu>/Trp53bp2<tm1Xlu> PMID:27447114

Further genes annotated to more specific terms (10):
Axin1, Dact1, Dh, Ephb2, Fkbp4, Gata5, Gt(ROSA)26Sor, Hoxa13, Htr3a, Sp8

Phenotype: abnormal urethra morphology
any structural anomaly of the fibromuscular tubular canal through which urine is discharged from the bladder to the exterior via the external urinary meatus; in males, the urethra is joined by the ejaculatory ducts and serves as a passageway for semen during ejaculation, as well as a canal for urine during voiding; in females, the urethra is shorter and emerges above the vaginal opening
Identifier: MP:0000537
Synonyms: abnormal urogenital canal morphology
Parent terms: is a abnormal renal/urinary system morphology
Child terms with annotated genes: urethra atresia (3); abnormal urethra urothelium morphology (2); abnormal male urethra morphology (1); abnormal female urethra morphology (2); rectourethral fistula (1); abnormal external urethral orifice morphology (8); urethra obstruction (1)
